Gene set: Shoulder girdle muscle atrophy
Species: Homo sapiens
Database: Enrichr library DisGeNET
Set type: genes associated with a disease
Resource: https://www.disgenet.org

Genes (9):
FRG1 FKRP ACTB TRIM32 TRPV4 DES TPM3 VCP SGCB
